# Transient Cells

Organism: Homo sapiens
Source: Enrichr library PanglaoDB Augmented 2021
Set type: marker genes of a cell type
Resource: https://panglaodb.se/

Genes (120):
NR2F6, RHBG, EPB41L4B, C1orf226, PTPN21, HDAC11, DDR1, PARM1, MTUS1, RNF128, ASS1, COL18A1, BCAR1, CDS1, C11orf52, MAL2, BCAM, PPP1R26, NPNT, CNOT12, JUP, MYO5B, ARHGEF37, MMP15, NFE2L1,
UNC5B, CADPS2, CDC42EP4, HEPACAM2, OGDH, LAD1, COBL, ST14, SEC23B, TMEM54, AGRN, CTNNA1, NHSL3, GPR107, ARHGEF10L, PCDH1, DAG1, KIAA1217, LRP11, PTPRF, TMEM50B, KRT19, SDC4, MAOA, WFS1,
DAB2IP, CEP170B, ERBB2, CLCNKB, GCLC, RHBDF1, MYO6, GPRC5C, MYH14, HID1, TMEM117, PTGFRN, INSRR, SLC26A4, CAMSAP3, CDC42BPB, ATP1B1, APLP2, DSP, EPHX1, PIP4K2C, RAP1GAP, GPC1, TMEM125, CPE,
ARHGEF17, TMEM63B, ENPP5, SOWAHB, SH3BP4, IL17RC, PLEKHA6, TSPAN1, GNA11, ITGAV, ADCY6, CMTM4, LAMB2, PPL, WASL, HDLBP, ATP1A1, PTPRU, TSPAN15, EPB41L1, INPP5J, SLC44A3, CTNNB1, DOCK1, UNC13B,
CTNND1, RTKN, SUN1, SMPD1, MYO1D, ACO2, SYT7, PPIC, LGR4, ARHGEF16, VWA1, SLC43A2, PLXNB1, SCARB2, CHPF, FKBP9, PLXNB2, LAMA5, PERP, EPAS1
